abnormal pulmonary alveolar parenchyma morphology
Mus musculus, Mouse Genome Informatics, Mammalian Phenotype annotations of single-gene genotypes

any structural anomaly of the distinguishing cell types of the lung alveolar tissue, including pulmonary epithelial cells (pneumocytes), alveolar capillary endothelial cells, interstitial cells (fibroblasts) and alveolar macrophages

Identifier: MP:0010901
Parent terms: is a abnormal pulmonary alveolar system morphology
Child terms with annotated genes: abnormal pulmonary alveolus epithelial cell morphology (65); abnormal alveolar macrophage morphology (15)

Genes whose perturbation gives this phenotype (9):
- Cav1 (caveolin 1, caveolae protein): Cav1<tm1Mls>/Cav1<tm1Mls> PMID:11457855
- Cby1 (chibby family member 1, beta catenin antagonist): Cby1<tm1Ktkm>/Cby1<tm1Ktkm> PMID:21049041
- Dkc1 (dyskeratosis congenita 1, dyskerin): Dkc1<tm1Ppp>/Y PMID:12522253
- Hoxa5 (homeobox A5): Hoxa5<tm1Rob>/Hoxa5<tm1Rob> PMID:17003488
- Mfap4 (microfibrillar-associated protein 4): Mfap4<tm1Ascr>/Mfap4<tm1Ascr> PMID:26033354
- Nkx2-1 (NK2 homeobox 1): Nkx2-1<tm1Shk>/Nkx2-1<tm1Shk> PMID:8557195
- Npas3 (neuronal PAS domain protein 3): Npas3<tm1Mesu>/Npas3<tm1Mesu> PMID:19581591
- Pdgfa (platelet derived growth factor, alpha): Pdgfa<tm1Cbet>/Pdgfa<tm1Cbet> PMID:8681381
- Sftpa1 (surfactant associated protein A1): Sftpa1<tm1Haw>/Sftpa1<tm1Haw> PMID:11867335

Further genes annotated to more specific terms (68):
- 1700016L21Rik (RIKEN cDNA 1700016L21 gene)
- Abca12 (ATP-binding cassette, sub-family A member 12)
- Abca3 (ATP-binding cassette, sub-family A member 3)
- Ace2 (angiotensin converting enzyme 2)
- Adgrf5 (adhesion G protein-coupled receptor F5)
- Atg101 (autophagy related 101)
- Atp23 (ATP23 metallopeptidase and ATP synthase assembly factor homolog)
- Bid (BH3 interacting domain death agonist)
- Bmper (BMP-binding endothelial regulator)
- Ccn2 (cellular communication network factor 2)
- Cebpa (CCAAT/enhancer binding protein alpha)
- Cftr (CF transmembrane conductance regulator)
- Cited2 (Cbp/p300-interacting transactivator, with Glu/Asp-rich carboxy-terminal domain, 2)
- Cldn18 (claudin 18)
- Cmklr1 (chemerin chemokine-like receptor 1)
- Copa (coatomer protein complex subunit alpha)
- Csf2 (colony stimulating factor 2 (granulocyte-macrophage))
- Csf2ra (colony stimulating factor 2 receptor, alpha, low-affinity (granulocyte-macrophage))
- Cyp1a2 (cytochrome P450, family 1, subfamily a, polypeptide 2)
- Dhcr7 (7-dehydrocholesterol reductase)
- Egfr (epidermal growth factor receptor)
- Emb (embigin)
- Epas1 (endothelial PAS domain protein 1)
- Errfi1 (ERBB receptor feedback inhibitor 1)
- Fstl1 (follistatin-like 1)
- Gli2 (GLI-Kruppel family member GLI2)
- Golga2 (golgin A2)
- Gyg1 (glycogenin 1)
- Hbegf (heparin-binding EGF-like growth factor)
- Hck (Hck proto-oncogene, Src family tyrosine kinase)
- Hopx (HOP homeobox)
- Hps1 (HPS1, biogenesis of lysosomal organelles complex 3 subunit 1)
- Hsd11b1 (hydroxysteroid 11-beta dehydrogenase 1)
- Hspa5 (heat shock protein family A (Hsp70) member 5)
- Igf1 (insulin-like growth factor 1)
- Il36g (interleukin 36G)
- Lamp3 (lysosomal-associated membrane protein 3)
- Lhx4 (LIM homeobox protein 4)
- Lipa (lipase A, lysosomal acid type)
- Lrrk2 (leucine-rich repeat kinase 2)
- Lyst (lysosomal trafficking regulator)
- Lyz2 (lysozyme 2)
- Mapk6 (mitogen-activated protein kinase 6)
- Mcrip1 (MAPK regulated corepressor interacting protein 1)
- Nabp2 (nucleic acid binding protein 2)
- Ndst1 (N-deacetylase/N-sulfotransferase (heparan glucosaminyl) 1)
- Nfib (nuclear factor I/B)
- Nos3 (nitric oxide synthase 3, endothelial cell)
- Npc1 (NPC intracellular cholesterol transporter 1)
- Npc2 (NPC intracellular cholesterol transporter 2)
- Nr3c1 (nuclear receptor subfamily 3, group C, member 1)
- Pdpn (podoplanin)
- Ptges3 (prostaglandin E synthase 3)
- Pthlh (parathyroid hormone-like peptide)
- Rab38 (RAB38, member RAS oncogene family)
- Rcn3 (reticulocalbin 3, EF-hand calcium binding domain)
- S1pr3 (sphingosine-1-phosphate receptor 3)
- Sftpb (surfactant associated protein B)
- Sftpc (surfactant associated protein C)
- Sftpd (surfactant associated protein D)
- Snx5 (sorting nexin 5)
- Tcf21 (transcription factor 21)
- Tgfb3 (transforming growth factor, beta 3)
- Tmem38b (transmembrane protein 38B)
- Trip11 (thyroid hormone receptor interactor 11)
- Trps1 (transcriptional repressor GATA binding 1)
- Wfdc2 (WAP four-disulfide core domain 2)
- Wnt7b (WNT family member 7B)
